# alkylbase DNA N-glycosylase activity

Organism: Escherichia coli K-12
Source: Gene Ontology annotations
Aspect: molecular function
Evidence codes: IDA direct assay; IEA electronic annotation

Catalysis of the reaction: DNA with alkylated base + H2O = DNA with abasic site + alkylated base. This reaction is the hydrolysis of DNA by cleavage of the N-C1' glycosidic bond between the target damaged DNA base and the deoxyribose sugar to remove an alkylated base, leaving an apyrimidinic or apurinic site.

Genes annotated directly (1):
- alkA (DNA-3-methyladenine glycosylase 2): enables, IDA PMID:3536857; IDA PMID:7982966; IEA

Further genes annotated to more specific terms (1):
tag

Identifier: GO:0003905
Synonyms: alkylbase DNA glycosidase activity; DNA-3-methyladenine glycosidase II activity
Parent terms: is a DNA N-glycosylase activity
Child terms with annotated genes: DNA-3-methylbase glycosylase activity (2); DNA-7-methylguanine glycosylase activity (1)
